Pathway: lipid metabolic pathway
Species: Homo sapiens
Database: Rat Genome Database Pathway Ontology annotations
Description: The metabolic reactions involved in the oxidation, utilization and/or synthesis of lipids in tissues.
Identifier: PW:0000010
Parent terms: is a classic metabolic pathway
Child terms with annotated genes: fatty acid metabolic pathway (143); sphingolipid metabolic pathway (83); isoprenoid metabolic pathway (96); glycerophospholipid metabolic pathway (112); lipoprotein metabolic pathway (20); altered lipid metabolic pathway (8); eicosanoid metabolic pathway (18); glycerolipid metabolic pathway (15)
Further genes annotated only to more specific terms: 429
Evidence codes: IMP mutant phenotype; ISS sequence or structural similarity; TAS traceable author statement

Genes annotated directly (4):
- ANGPTL3 (angiopoietin like 3): IMP PMID:12909640
- ANGPTL4 (angiopoietin like 4): ISS PMID:15863837
- LPL (lipoprotein lipase): TAS PMID:12483461
- SAA4 (serum amyloid A4, constitutive): TAS PMID:7775864
